retinitis pigmentosa 23
Xenopus tropicalis, Alliance of Genome Resources disease annotations

A retinitis pigmentosa that has material basis in mutation in the OFD1 gene on chromosome Xp22.

Identifier: DOID:0110412
Synonyms: RP23
Parent terms: is a X-linked recessive disease; is a retinitis pigmentosa
Evidence codes: IEA electronic annotation

Associated genes (1):
- ofd1 (oral-facial-digital syndrome 1): implicated via orthology, IEA based on OFD1 (Hsa)
